Organism: Homo sapiens
Source: Harmonizome dataset GeneSigDB Published Gene Signatures
Set type: PubMedID
Association: gene-PubMedID associations by PubMedID of publication reporting gene signature
Measurement: association by data aggregation

Genes (25):
ALDH3A1, ANKRD1, C3, CCND2, CRIPTO, DAB1, EIF2S2, FLI1, IFI30, IGFBP3, INA, JARID2, KLF5, KRT13, MYH6, NES, NODAL, OLR1, POU5F1, SERPINB2, SERPINE1, SIX1, SNAP91, WNT4, WNT8A

Set: 17170073-TableS2
Study: PMID:17170073
Link: http://genesigdb.org/genesigdb/signaturedetail.jsp?signatureId=17170073-TableS2
